Organism: Arabidopsis thaliana
Source: Gene Ontology annotations
Aspect: biological process
Evidence codes: IDA direct assay; IEA electronic annotation

Genes annotated directly (2):
- ANT1 (aromatic and neutral transporter 1): involved in, IEA
- AT5G65990: involved in, IDA PMID:27925655

Further genes annotated to more specific terms (6):
- LHT1 (lysine histidine transporter 1)
- BAC2 (Mitochondrial substrate carrier family protein)
- AAP6
- MBAC1 (Mitochondrial substrate carrier family protein)
- AAT1
- CAT4

GO term: aromatic amino acid transport
The directed movement of aromatic amino acids, amino acids with aromatic ring, into, out of or within a cell, or between cells, by means of some agent such as a transporter or pore.
Identifier: GO:0015801
Parent terms: is a carboxylic acid transport; is a nitrogen compound transport
Child terms with annotated genes: tryptophan transport (1); L-histidine transmembrane transport (5)
